Relations of Homo sapiens MICOS10-NBL1 in curated interaction databases, through Pathway Commons

MICOS10-NBL1 interacts with HNRNPH1 (BioGRID) [PMID 26760575]; TOP3B (BioGRID) [PMID 35748872]; TRIM25 (BioGRID) [PMID 29117863].